myelin assembly
Homo sapiens, Harmonizome dataset GO Biological Process Annotations

The process in which the wraps of cell membrane that constitute myelin are laid down around an axon in the central or peripheral nervous system. (Gene Ontology, GO_0032288)

Link: http://amigo.geneontology.org/amigo/term/GO:0032288
Set type: biological process
Association: gene-biological process associations from curated gene annotations
Measurement: association by literature curation

Genes (12):
DICER1, ERCC2, FIG4, GPC1, ILK, MTMR2, NCMAP, PALS1, PIKFYVE, PMP22, TENM4, TLR2
